# GSX1 (GS homeobox 1)

Organism: Homo sapiens
Source: ChEA3 tissue library, fibroblast
Content: genes co-expressed with the factor in samples of this tissue

Co-expressed genes (300):
VN1R36P, OR5BL1P, BMP6P1, OR8C1P, PUDPP3, RP11-813B8.1, EIF4A3P1, RPSAP34, MIOXP1, LACTBL1, BPIFB6, HSFY1P1, LL22NC03-88E1.17, CTD-3073N11.7, KRTAP8-3P, RP11-275N1.3, RP11-529A4.15, RP11-338N12.1, OR5BM1P, DEFB132, WBP1LP11, MOB1AP2, RP11-684B2.5, IGKV2OR22-3, IGHV3OR16-7,
MTND1P24, RP11-93B21.1, ZNF114P1, RP4-552O12.1, TRBV17, OR4C15, DSPP, VN1R28P, OR13F1, RP4-620E11.5, CPXCR1, RP11-192B18.1, CRISP1, OR4L1, RP11-326A19.2, RP11-790I12.6, CST9, OR51G2, PCNPP2, RP11-747I9.1, RP11-118H4.3, RP3-419C19.3, PTP4A1P4, CYP2C19, AC008132.14,
SIGLEC21P, ZNF804B, AC226150.3, LCN8, RP11-647P12.2, P2RY10BP, SLC25A6P6, GPR42, AC106883.1, RP11-583F24.4, HSD3BP2, SIGLEC12, RP11-294C11.3, TLR12P, TUBB4BP5, TRAV10, OR10G9, AK4P5, RP11-504E21.1, FAM90A18, FAM90A19, RP1-140K8.3, OR4A2P, CTC-311G1.1, OR8K5,
OR10G4, CT476828.21, CT476828.5, CA5AP1, OR5D18, RP11-955H22.4, OR6C1, RP11-536C10.21, ZNF646P1, OR2G6, OR1M1, PRSS3P3, IFNL3, APCS, THEMIS3P, KRT125P, NCR2, RP11-380D15.2, MTND2P18, RAD54L2, BNIP3P41, OR2AP1, FAM47A, RP11-692E14.1, RFPL3,
OR7A15P, FABP3P2, RP11-59D5__B.3, KRT18P50, MARVELD2, OR7G2, NLRP2B, AKR1D1P1, RP11-468N14.5, TRPC2, SAGE3P, DUX4L19, PIGPP4, GAS2L1P1, CLUHP11, RP11-399F4.1, C16orf78, HIRAP1, RP11-1003J3.1, NDUFS5P4, RP11-170L3.7, RP11-768G3.1, AP000403.3, UGT2B29P, AC136352.1,
RP11-282M24.1, OR5M3, C1QL1P1, FTHL17, FAM166AP6, OR51L1, RP11-182E14.1, RP11-815J4.5, RP11-179G8.1, GLUD1P9, CARTPT, AC093063.2, OR14C36, MTND4P5, OR8A2P, GTF2F2P2, OR6C75, ZNF541, TMPRSS11GP, NPAP1P6, RP11-589N15.1, LYZL2, RPL32P35, FTLP13, RP11-334E6.4,
OR4Q1P, OR1I1, OR5AC4P, IRF5P1, SLC20A1P3, EI24P3, RP11-358N4.6, GFRA4, RP11-50I19.1, RP11-380I10.3, FAM187B2P, ANKRD66, UBTFL1, RP4-591B8.3, RP11-366M4.19, MTND4P27, TRIM60P13, HDGFL1, RP11-746P2.6, RP11-501H19.2, RP11-402P6.2, OR52N3P, POTEA, TRIM60P15, OR6B3,
PPP1R2C, PAWRP1, TRAV3, RP11-41L14.1, RP11-16P20.2, NPAP1P4, MTCO3P28, ADAM2, FMR1NB, PASD1, TBC1D3P6, PPIAP17, AKAP4, RP11-548K12.5, ITIH6, VN2R1P, TPRX2, ABCD1P2, MAGEB1, RP11-1217F2.21, RPS6P23, GARIN3, RP11-88L20.1, FABP9, RP11-534P19.1,
AC005255.6, IFNA16, SLC2A7, AC018880.1, PNPT1P2, TPM3P3, MTND1P28, OR10G6, NIP7P1, SPZ1, RP11-104C4.2, OR5BB1P, LIPT1P1, OR2T6, FMO10P, SPATA31A6, OR13A1, OR5T3, RP3-477O4.5, PRAMEF34P, DNAJB8, USP17L27, USP17L28, USP17L29, USP17L30,
MED15P8, MTND3P13, GRAMD4P2, RP11-434H6.2, LONRF2P2, SPATA31D3, KRTAP10-7, KNCN, HORMAD2, FAM24A, AC092638.1, SCGN, KLK15, MARK2P13, POM121L3P, SPO11, PABPC1P8, OPN1MW3, IL17A, MTND5P35, MTND1P26, RP11-626K17.5, OR6C3, AGR3, FATE1,
OR11H2, SPATA31D4, OR4F7P, LILRA1, NXF2B, LYPLA1P1, TRPV5, LA16C-60G3.6, CH17-118O6.4, FAM90A10, SLC22A12, RNF152P1, GUCY2F, PRAMEF22, RPSAP68, CCR2, MGAM2, SLC34A1, TMEM174, AC090954.5, RP11-457I16.4, PRR35, CICP5, RP11-104H15.12, RP11-390F10.3,
RP11-126O22.9, SLC10A2, RP11-342M1.6, OTP, GOLGA8EP, OR4K15, SPRR2B, PHKBP2, SPATA31F2P, CTAGE16P, OR51I2, ACTL9, DUX4L18, TCP11X2, OR4C3, LOXHD1, VN2R3P, PRAMEF15, POM121L1P, CRP, AQP2, RP11-1113C11.2, HMGB3P12, RP11-339F13.2, RP11-187E13.3
